Organism: Xenopus laevis
Source: Gene Ontology annotations
Aspect: molecular function
Evidence codes: IEA electronic annotation

Genes annotated directly: enables, IEA (8):
ak3.S ak4.S ak2.S ak2.L ak4.L cmpk1.L cmpk1.S ak3.L

Further genes annotated to more specific terms (28):
- ak1.L (adenylate kinase 1 L homeolog)
- ak1.S (adenylate kinase 1 S homeolog)
- ak5.S (adenylate kinase 5 S homeolog)
- ak6.L (adenylate kinase 6 L homeolog)
- ak6.S (adenylate kinase 6 S homeolog)
- ak7.S (adenylate kinase 7 S homeolog)
- ak8.L (adenylate kinase 8 L homeolog)
- cmpk2.L (cytidine monophosphate (UMP-CMP) kinase 2, mitochondrial L homeolog)
- cmpk2.S (cytidine monophosphate (UMP-CMP) kinase 2, mitochondrial S homeolog)
- dtymk.S (deoxythymidylate kinase S homeolog)
- guk1.L (guanylate kinase 1 L homeolog)
- guk1.S (guanylate kinase 1 S homeolog)
- nme2.L (NME/NM23 nucleoside diphosphate kinase 2 L homeolog)
- nme2.S (NME/NM23 nucleoside diphosphate kinase 2 S homeolog)
- nme3.L (NME/NM23 nucleoside diphosphate kinase 3 L homeolog)
- nme3.S (NME/NM23 nucleoside diphosphate kinase 3 S homeolog)
- nme4.L (NME/NM23 nucleoside diphosphate kinase 4 L homeolog)
- nme4.S (NME/NM23 nucleoside diphosphate kinase 4 S homeolog)
- nme5.L (NME/NM23 family member 5 L homeolog)
- nme6.L (NME/NM23 nucleoside diphosphate kinase 6 L homeolog)
- nme6.S (NME/NM23 nucleoside diphosphate kinase 6 S homeolog)
- nme7.L (NME/NM23 family member 7 L homeolog)
- nme7.S (NME/NM23 family member 7 S homeolog)
- nme9.L (NME/NM23 family member 9 L homeolog)
- pmvk.L (phosphomevalonate kinase L homeolog)
- ppip5k1.L (diphosphoinositol pentakisphosphate kinase 1 L homeolog)
- ppip5k1.S (diphosphoinositol pentakisphosphate kinase 1 S homeolog)
- ppip5k2.L (diphosphoinositol pentakisphosphate kinase 2 L homeolog)

GO term: phosphotransferase activity, phosphate group as acceptor
Catalysis of the transfer of a phosphorus-containing group from one compound (donor) to a phosphate group (acceptor).
Identifier: GO:0016776
Parent terms: is a transferase activity, transferring phosphorus-containing groups
Child terms with annotated genes: inositol-1,3,4,5,6-pentakisphosphate kinase activity (1); inositol hexakisphosphate kinase activity (3); diphosphoinositol pentakisphosphate kinase activity (3); nucleoside diphosphate kinase activity (18); phosphomevalonate kinase activity (1); nucleoside triphosphate adenylate kinase activity (4); deoxynucleoside phosphate kinase activity, ATP as phosphate donor (6); nucleoside monophosphate kinase activity (17)
